Organism: Homo sapiens
Source: Harmonizome dataset GeneRIF Biological Term Annotations
Set type: biological term
Association: gene-biological term associations from literature-supported statements describing functions of genes
Measurement: association by literature curation

Genes (20):
- BCL2 (BCL2 apoptosis regulator)
- BCL6 (BCL6 transcription repressor)
- CD200 (CD200 molecule)
- CXCL13 (C-X-C motif chemokine ligand 13)
- ENG (endoglin)
- FLI1 (Fli-1 proto-oncogene, ETS transcription factor)
- ICOS (inducible T cell costimulator)
- IDH2 (isocitrate dehydrogenase (NADP(+)) 2)
- ITK (IL2 inducible T cell kinase)
- MAF (MAF bZIP transcription factor)
- MME (membrane metalloendopeptidase)
- NFKB1 (nuclear factor kappa B subunit 1)
- PDCD1 (programmed cell death 1)
- PDCD1LG2 (programmed cell death 1 ligand 2)
- REL (REL proto-oncogene, NF-kB subunit)
- RHOA (ras homolog family member A)
- SYK (spleen associated tyrosine kinase)
- TET2 (tet methylcytosine dioxygenase 2)
- VEGFA (vascular endothelial growth factor A)
- VEGFC (vascular endothelial growth factor C)

Gene set: angioimmunoblastic
